erythema infectiosum
Mus musculus, Alliance of Genome Resources disease annotations

A viral exanthem that has material basis in Human parvovirus B19 (Erythroparvovirus primate1).

Identifier: DOID:8743
Synonyms: Fifth Disease
Parent terms: is a viral exanthem; is a Parvoviridae Infections; is a Erythema
Evidence codes: IEA electronic annotation

Associated genes (1):
- Cdkn2b (cyclin dependent kinase inhibitor 2B): implicated via orthology, IEA based on CDKN2B (Hsa)
